Organism: Homo sapiens
Source: TFLink, small-scale evidence

Targets (23):
- F2 (coagulation factor II, thrombin): chromatin immunoprecipitation assay, inferred by curator [GTRD, ReMap, TFactS_via_DoRothea]; PMID 22761861, 29126285, 27924024, 12911579
- GFER (growth factor, augmenter of liver regeneration): chromatin immunoprecipitation assay, inferred by curator [GTRD, ReMap, TRRUST]; PMID 29126285, 29087512, 20382118, 27924024
- AGR2 (anterior gradient 2, protein disulphide isomerase family member): chromatin immunoprecipitation assay, inferred by curator [GTRD, ReMap, TRRUST]; PMID 16222343, 29087512, 29126285, 27924024
- FZR1 (fizzy and cell division cycle 20 related 1): chromatin immunoprecipitation assay, inferred by curator [GTRD, ReMap, TRRUST]; PMID 20160041, 29087512, 29126285, 27924024
- GCG (glucagon): chromatin immunoprecipitation assay, inferred by curator [GTRD, ReMap, TRRUST]; PMID 15828872, 29087512, 29126285, 27924024
- TCF7L2 (transcription factor 7 like 2): chromatin immunoprecipitation assay, inferred by curator [GTRD, ReMap, TRRUST]; PMID 29087512, 29126285, 27924024, 22951069
- NR5A2 (nuclear receptor subfamily 5 group A member 2): chromatin immunoprecipitation assay, inferred by curator [GTRD, ReMap, TRRUST]; PMID 29087512, 29126285, 27924024, 11595170
- CDH1 (cadherin 1): chromatin immunoprecipitation assay, inferred by curator [GTRD, TRRUST]; PMID 20160041, 29087512, 27924024
- TFF1 (trefoil factor 1): chromatin immunoprecipitation assay, inferred by curator [GTRD, ReMap, TRRUST]; PMID 29087512, 29126285, 27924024, 10073575
- SERPINC1 (serpin family C member 1): chromatin immunoprecipitation assay, inferred by curator [GTRD, ReMap, TRRUST]; PMID 29087512, 29126285, 27924024, 8910619
- NKX2-1 (NK2 homeobox 1): chromatin immunoprecipitation assay, inferred by curator [GTRD, TRRUST]; PMID 29087512, 27924024, 23358112
- PAX6 (paired box 6): chromatin immunoprecipitation assay, inferred by curator [GTRD, ReMap, TRRUST]; PMID 22911885, 29087512, 29126285, 27924024
- CFTR (CF transmembrane conductance regulator): chromatin immunoprecipitation assay, inferred by curator [GTRD, TRRUST]; PMID 24440874, 29087512, 27924024
- ABCA3 (ATP binding cassette subfamily A member 3): chromatin immunoprecipitation assay, inferred by curator [GTRD, ReMap, TFactS_via_DoRothea]; PMID 22761861, 29126285, 27924024, 17890326
- SOX14 (SRY-box transcription factor 14): chromatin immunoprecipitation assay, inferred by curator [GTRD, ReMap, TRRUST]; PMID 20074681, 29087512, 29126285, 27924024
- ABCA1 (ATP binding cassette subfamily A member 1): chromatin immunoprecipitation assay, inferred by curator [GTRD, ReMap, TRRUST]; PMID 29087512, 29126285, 27924024, 24807696
- MMP7 (matrix metallopeptidase 7): chromatin immunoprecipitation assay, inferred by curator [GTRD, TRRUST]; PMID 29087512, 27924024, 22268124
- TPO (thyroid peroxidase): chromatin immunoprecipitation assay, inferred by curator [GTRD, TRRUST]; PMID 8602863, 29087512, 27924024
- PDX1 (pancreatic and duodenal homeobox 1): chromatin immunoprecipitation assay, inferred by curator [GTRD, KEGG_via_DoRothEA, ReMap, TFactS_via_DoRothea, TFe_via_DoRothEA]; PMID 29126285, 22458515, 27899662, 11278466, 22761861, 27924024
- COL18A1 (collagen type XVIII alpha 1 chain): chromatin immunoprecipitation assay, inferred by curator [GTRD, TRRUST]; PMID 11093745, 29087512, 27924024
- SCGB1A1 (secretoglobin family 1A member 1): chromatin immunoprecipitation assay, inferred by curator [GTRD, TFactS_via_DoRothea]; PMID 27924024, 22761861, 11193754
- APOA1 (apolipoprotein A1): chromatin immunoprecipitation assay, inferred by curator [GTRD, ORegAnno, ReMap, TFe_via_DoRothEA, TRRUST]; PMID 29126285, 22458515, 7961760, 26578589, 27924024, 29087512
- SLCO1B3 (solute carrier organic anion transporter family member 1B3): chromatin immunoprecipitation assay, inferred by curator [GTRD, ReMap, TRRUST]; PMID 29087512, 29126285, 27924024, 16741617

Transcription factor: FOXA2 (forkhead box A2)
